Chromosome 1q deletion
Homo sapiens, Enrichr library Rare Diseases GeneRIF ARCHS4 Predictions

Set type: genes associated with a disease
Resource: https://www.ncbi.nlm.nih.gov/gene/about-generif

Genes (200):
ABCB4, AFM, AGL, AGXT, AHCY, ALB, ALDH4A1, AMBP, ANGPTL3, ANLN, APOA5, APOC1, APOC3, APOC4-APOC2, APOH, ARG1, ARHGAP11A, ASGR2, ASPM, ATAD2, AURKB, BAAT, BIRC5, BUB1, BUB1B,
C5, C8A, C8B, CAD, CCNA2, CCNB1, CCNB2, CCNF, CCT3, CCT5, CCT6A, CCT7, CDC20, CDC6, CDCA2, CDCA5, CDCA8, CDK1, CDK2, CEP55, CEP85, CERS2, CFHR2, CFHR5, CKAP5,
CPB2, CSE1L, CYP2C9, DARS2, DEPDC1, DESI2, DHX9, DIAPH3, DPYS, E2F1, ECT2, EIF3B, EIF4B, EIF4G1, ESPL1, ETF1, EXO1, F11, F13B, F2, F7, FANCI, FGA, FGB, FGG,
FGL1, FH, FOXM1, FTCD, FXR1, G3BP1, GCN1, HAO1, HDGF, HDLBP, HEATR1, HJV, HNRNPF, HNRNPU, HPD, HPR, HPX, HRG, HSD17B6, HSPA9, HSPD1, IARS1, INCENP, INHBC, IPO5,
IPO7, IQGAP3, ITIH1, ITIH2, ITIH3, ITIH4, KIF11, KIF20A, KIF23, KIF2C, KIF4A, KIFC1, KNG1, LARP4, LMNB2, LRPPRC, LRRC59, MAT1A, MCM3, MCM4, MDC1, MELK, MKI67, MRPL37, MTFR1,
MTHFD1, NAA50, NCAPD2, NCAPG, NCAPG2, NCAPH, NDC1, NONO, NUF2, NUP153, NUP155, NUP205, NUSAP1, ORM1, ORM2, PABPC4, PACSIN3, PAH, PAICS, PBK, PDIA4, PDIA6, PGM1, PLG, PLK1,
PLK4, PON1, PRC1, PRKDC, PROC, PRODH2, PSMD3, PTBP1, RACGAP1, RAD23B, RCC1, RFWD3, RP4-608O15.3, RRM1, RUMY3, RUMY4, SAA4, SACK1D, SERBP1, SERPINA11, SERPINA4, SERPINA7, SERPIND1, SERPINF2, SHCBP1,
SHMT1, SLC10A1, SLC22A7, SLC2A2, SLC38A3, SLC39A14, SLCO1B1, SMC4, SPAG5, SSRP1, TEAD4, TMPO, TOP2A, TOPBP1, TPX2, TTK, UGT1A4, UGT2B10, UGT2B4, VARS1, VTN, WWC2, XPO1, XPOT, YBX1
